Relations of Homo sapiens MSH2 in curated interaction databases, through Pathway Commons

MSH2 interacts with AAR2 (BioGRID) [PMID 28515276]; AARS1 (BioGRID) [PMID 26344197]; ABCF2 (BioGRID) [PMID 35831314]; ACE2 (BioGRID) [PMID 36057605]; ACTC1 (BioGRID) [PMID 30890647]; AICDA (BioGRID) [PMID 34983926]; AIMP2 (BioGRID) [PMID 35831314]; AIRE (BioGRID) [PMID 20085707]; AKT1 (IntAct/BioGRID) [PMID 24412244, 28205554]; ALDH1L1 (BioGRID) [PMID 35831314]; ANG (IntAct) [PMID 28777577]; ANP32E (IntAct) [PMID 24463511]; ANXA6 (BioGRID) [PMID 26344197]; ANXA7 (IntAct/BioGRID) [PMID 21900206]; AP1B1 (BioGRID) [PMID 35831314]; AP1G1 (BioGRID) [PMID 35831314]; AP1M1 (BioGRID) [PMID 35831314]; AP1M2 (BioGRID) [PMID 35831314]; APPBP2 (IntAct/BioGRID) [PMID 32296183]; ARF6 (IntAct) [PMID 17353931]; ARFGEF1 (BioGRID) [PMID 35271311]; ATF2 (BIND) [PMID 15546613]; ATM (BioGRID/HPRD) [PMID 10783165, 11877377]; ATP1A1 (BioGRID) [PMID 35681168]; ATP6V1B2 (BioGRID) [PMID 22863883].
MSH2 interacts with ATR (BioGRID/HPRD) [PMID 14657349, 21285353, 26212458, 33005030]; ATRIP (BioGRID) [PMID 14657349]; AURKB (IntAct/BioGRID) [PMID 32707033]; BARD1 (BioGRID) [PMID 11498787]; BIRC3 (BioGRID) [PMID 30948266]; BLM (BioGRID/HPRD) [PMID 10783165, 11877377, 15064730, 35831314]; BRCA1 (BIND/BioGRID/HPRD) [PMID 10783165, 11498787, 11877377, 15886699, 16260778]; BRD4 (BioGRID) [PMID 31239290, 32416067]; BRD7 (BioGRID) [PMID 30940648]; BTD (BioGRID) [PMID 35831314]; CALML5 (IntAct/BioGRID) [PMID 34591612]; CANX (BioGRID) [PMID 35271311]; CAP2 (BioGRID) [PMID 35831314]; CASP14 (IntAct/BioGRID) [PMID 34591612]; CBL (BioGRID) [PMID 36470425]; CBX1 (BioGRID) [PMID 35271311]; CCDC180 (IntAct/BioGRID) [PMID 24412244]; CCDC8 (BioGRID) [PMID 24711643]; CDC14B (IntAct/BioGRID) [PMID 24412244, 27880917]; CDC25B (BioGRID) [PMID 28675297]; CDC42 (BioGRID) [PMID 31478661]; CDC5L (IntAct/BioGRID) [PMID 20467437, 35831314]; CDK2 (BioGRID) [PMID 21319273]; CDK8 (IntAct/BioGRID) [PMID 29568061]; CDK9 (BioGRID) [PMID 20305087, 27684187].
MSH2 interacts with CDKN1A (IntAct/BioGRID) [PMID 21900206]; CEP19 (IntAct/BioGRID) [PMID 26638075]; CEP63 (IntAct) [PMID 35709258]; CFTR (IntAct) [PMID 36012204]; CHEK1 (BioGRID/HPRD) [PMID 15647386]; CHEK2 (BioGRID/HPRD) [PMID 12447371, 15647386]; CIAPIN1 (BioGRID) [PMID 26344197]; COIL (BioGRID) [PMID 34079125]; CREBBP (BioGRID) [PMID 16051665]; CTNNB1 (BIND) [PMID 15735679]; CTSL (BioGRID) [PMID 34709727]; CUL2 (BioGRID) [PMID 22863883]; CUL3 (BioGRID) [PMID 35563538]; DDB1 (BioGRID) [PMID 35831314]; DDX23 (BioGRID) [PMID 35831314]; DGCR8 (BioGRID) [PMID 34188037]; DHX15 (BioGRID) [PMID 26344197]; DNAJC9 (BioGRID) [PMID 26344197]; DPYSL3 (BioGRID) [PMID 22863883]; DTL (BioGRID) [PMID 21725088]; DVL1 (IntAct/BioGRID) [PMID 24412244]; E2F1 (BIND) [PMID 11799067, 12808131, 15619620]; E2F3 (BIND/IntAct/BioGRID) [PMID 11799067, 22157815, 25241761]; E2F4 (BIND) [PMID 11799067, 15525513, 15782160]; EEF1A1 (BioGRID) [PMID 35831314].
MSH2 interacts with EEF1G (BioGRID) [PMID 35831314]; EFTUD2 (BioGRID) [PMID 28515276, 35831314]; EGLN3 (BioGRID) [PMID 26972000]; EIF3B (BioGRID) [PMID 26344197]; EP300 (BioGRID) [PMID 33742100]; EPHA2 (BioGRID) [PMID 28205554]; ERCC1 (BioGRID) [PMID 14706347]; ERCC4 (BioGRID) [PMID 14706347]; ESR1 (BIND/BioGRID) [PMID 15345050, 15886699]; ESR2 (BioGRID) [PMID 15886699, 29509190]; EXO1 (BIND/IntAct/BioGRID/HPRD) [PMID 9788596, 10856833, 11427529, 11429708, 12414623, 19015241 and 2 more]; EXTL3 (BioGRID) [PMID 33961781]; FABP5 (IntAct/BioGRID) [PMID 34591612]; FAF2 (BioGRID) [PMID 26389662]; FANCA (BioGRID) [PMID 21975120]; FANCD2 (BioGRID) [PMID 21865299]; FBP1 (IntAct/BioGRID) [PMID 24412244]; FBP2 (IntAct/BioGRID) [PMID 24412244]; FBXO32 (BioGRID) [PMID 33462405]; FEN1 (BioGRID) [PMID 26344197]; FGFR4 (BioGRID) [PMID 28205554]; FKBP4 (BioGRID) [PMID 35831314]; FLI1 (BIND) [PMID 16007217]; FOXO3 (BIND) [PMID 15688014]; GALNT12 (IntAct/BioGRID) [PMID 24412244].
MSH2 interacts with GATA4 (BioGRID) [PMID 35182466]; GBE1 (BioGRID) [PMID 35831314]; GGCT (IntAct/BioGRID) [PMID 34591612]; GNB2 (BioGRID) [PMID 37689310]; GOLPH3 (BioGRID) [PMID 35831314]; GRB7 (IntAct/BioGRID) [PMID 21900206]; H2AX (BioGRID) [PMID 26095369]; H2AZ1 (IntAct) [PMID 24463511]; H2BC10 (BioGRID) [PMID 34079125]; H2BC21 (BioGRID) [PMID 35271311]; H2BC4 (BioGRID) [PMID 34079125]; H2BC6 (BioGRID) [PMID 34079125]; H2BC7 (BioGRID) [PMID 34079125]; H2BC8 (BioGRID) [PMID 34079125]; H3-3A (BioGRID) [PMID 36089195]; H3-3B (BioGRID) [PMID 36089195]; H3C1 (IntAct/BioGRID) [PMID 29568061, 36089195]; H3C10 (IntAct/BioGRID) [PMID 29568061, 36089195]; H3C11 (IntAct/BioGRID) [PMID 29568061, 36089195]; H3C12 (IntAct/BioGRID) [PMID 29568061, 36089195]; H3C2 (IntAct/BioGRID) [PMID 29568061, 36089195]; H3C3 (IntAct/BioGRID) [PMID 29568061, 36089195]; H3C4 (IntAct/BioGRID) [PMID 29568061, 36089195]; H3C6 (IntAct/BioGRID) [PMID 29568061, 36089195]; H3C7 (IntAct/BioGRID) [PMID 29568061, 36089195].
MSH2 interacts with H3C8 (IntAct/BioGRID) [PMID 29568061, 36089195]; H4C1 (BioGRID) [PMID 30804502]; H4C11 (BioGRID) [PMID 30804502]; H4C12 (BioGRID) [PMID 30804502]; H4C13 (BioGRID) [PMID 30804502]; H4C14 (BioGRID) [PMID 30804502]; H4C15 (BioGRID) [PMID 30804502]; H4C16 (BioGRID) [PMID 30804502]; H4C2 (BioGRID) [PMID 30804502]; H4C3 (BioGRID) [PMID 30804502]; H4C4 (BioGRID) [PMID 30804502]; H4C5 (BioGRID) [PMID 30804502]; H4C6 (BioGRID) [PMID 30804502]; H4C8 (BioGRID) [PMID 30804502]; H4C9 (BioGRID) [PMID 30804502]; HDAC6 (BioGRID) [PMID 23703321, 24882211]; HIF1A (BIND/BioGRID) [PMID 15780936, 27320910]; HLA-DPB1 (BioGRID) [PMID 33961781]; HLTF (BioGRID) [PMID 35784486]; HMGB1 (IntAct) [PMID 15014079]; HNRNPD (BioGRID) [PMID 22939629]; HNRNPH1 (BioGRID) [PMID 26760575]; HNRNPU (BioGRID) [PMID 35831314]; HRAS (IntAct/BioGRID) [PMID 24412244]; HSPA14 (BioGRID) [PMID 35831314].
MSH2 interacts with HSPA5 (BioGRID) [PMID 35831314]; HSPB1 (BioGRID) [PMID 25155585]; HUS1 (BioGRID) [PMID 20188637]; IAH1 (BioGRID) [PMID 35831314]; IFITM3 (BioGRID) [PMID 34709727]; IK (BioGRID) [PMID 22939629]; IKBKG (IntAct) [PMID 14743216]; INPP4B (BioGRID) [PMID 35831314]; JUN (BIND/IntAct) [PMID 15546613, 25609649]; JUP (BioGRID) [PMID 22863883]; KAT2A (HPRD) [PMID 16260778]; LEF1 (IntAct/BioGRID) [PMID 24412244]; LMBR1L (BioGRID) [PMID 31073040]; LMNA (BioGRID) [PMID 32344865]; LRPAP1 (BioGRID) [PMID 35831314]; LRRC31 (BioGRID) [PMID 33005030]; LRRK2 (IntAct) [PMID 24725412, 31046837]; MAD2L2 (BioGRID) [PMID 30154076]; MAPT (BioGRID) [PMID 35831314]; MATR3 (BioGRID) [PMID 35831314]; MAX (BIND/IntAct/BioGRID/HPRD) [PMID 12584560, 12808131, 25241761]; MBD1 (BIND) [PMID 14633992]; MBD2 (BIND) [PMID 14633992]; MBD3 (BIND) [PMID 14633992]; MCC (IntAct) [PMID 17353931].
MSH2 interacts with MCM8 (BioGRID) [PMID 26300262, 33961781]; MCM9 (IntAct/BioGRID) [PMID 26300262, 26870752, 33961781, 34591612]; MECOM (BioGRID) [PMID 23858473]; MECP2 (BIND) [PMID 14633992]; METTL14 (BioGRID) [PMID 36597993]; METTL3 (IntAct/BioGRID) [PMID 29507755]; MEX3A (BioGRID) [PMID 36112059]; MGMT (BioGRID) [PMID 16226712]; MLH1 (IntAct/BioGRID/HPRD) [PMID 10748159, 10783165, 11877377, 11948175, 12799449, 25241761 and 3 more]; MOB3C (BioGRID) [PMID 37536630]; MRE11 (BioGRID/HPRD) [PMID 10783165, 11877377, 35831314]; MSH3 (BIND/IntAct/DIP/BioGRID/HPRD) [PMID 8805365, 8942985, 9774676, 10029069, 14657349, 16025128 and 6 more]; MSH6 (BIND/IntAct/DIP/BioGRID/HPRD) [PMID 8942985, 9428522, 9774676, 10029069, 10748159, 10783165 and 19 more]; MUTYH (IntAct/BioGRID) [PMID 11801590, 17081686]; MYC (BIND/IntAct/BioGRID) [PMID 12584560, 12808131, 15780936, 17314511, 28205554, 29467282 and 2 more]; NBN (BioGRID/HPRD) [PMID 10783165, 11877377, 35831314]; NEK7 (IntAct/BioGRID) [PMID 32707033]; NELFB (BioGRID) [PMID 20305087]; NFKB1 (IntAct) [PMID 25609649]; NMD3 (BioGRID) [PMID 26344197]; NPEPL1 (BioGRID) [PMID 35831314]; NR2C2 (BioGRID) [PMID 30463901]; NRDC (BioGRID) [PMID 22863883]; NTRK1 (BioGRID) [PMID 25921289]; NUPR1 (BioGRID) [PMID 32780723].
MSH2 interacts with OTUB1 (IntAct/BioGRID) [PMID 19615732, 26752685, 33640455]; PARP1 (BioGRID) [PMID 34079125, 35271311]; PCNA (BioGRID) [PMID 12171929, 15225546, 35831314]; PDE3A (BioGRID) [PMID 22863883]; PDE4B (BioGRID) [PMID 34039624]; PFDN4 (BioGRID) [PMID 26344197]; PFKL (BioGRID) [PMID 35831314]; PIH1D1 (BioGRID) [PMID 28515276]; PLEKHA4 (BioGRID) [PMID 31091453]; PMS1 (BioGRID) [PMID 10748159]; PMS2 (BioGRID/HPRD) [PMID 10748159, 12799449, 17148452]; POLK (BioGRID) [PMID 24038355]; POLR1G (BioGRID) [PMID 34079125]; POLR2A (BIND) [PMID 15899964]; PPIB (IntAct/BioGRID) [PMID 30021884]; PPM1H (BioGRID) [PMID 35831314]; PPP3R2 (IntAct/BioGRID) [PMID 24412244]; PRKCZ (BioGRID/HPRD) [PMID 15808853, 35831314]; PRKN (BioGRID) [PMID 35509820]; PRPF8 (BioGRID) [PMID 35831314]; PTP4A3 (IntAct/BioGRID) [PMID 17353931]; RAD1 (BioGRID) [PMID 20188637]; RAD18 (BioGRID) [PMID 27377895]; RAD21 (BioGRID) [PMID 22939629]; RAD50 (BioGRID/HPRD) [PMID 10783165, 11877377, 16260778, 35831314].
MSH2 interacts with RAD51 (BioGRID/HPRD) [PMID 15064730]; RAD9A (BioGRID) [PMID 20188637]; RAF1 (IntAct/BioGRID) [PMID 27173435, 31980649]; RB1 (BioGRID) [PMID 35831314]; RBL2 (BIND) [PMID 15525513]; RBM25 (BioGRID) [PMID 22939629]; RBM45 (IntAct/BioGRID) [PMID 26979993]; RECQL (BioGRID) [PMID 26344197]; RECQL4 (BioGRID) [PMID 29229926]; REV1 (BioGRID) [PMID 24038355]; RFC1 (BioGRID/HPRD) [PMID 10783165, 11877377, 35831314]; RFC4 (BioGRID) [PMID 35831314]; RNF126 (BioGRID) [PMID 26508657]; RPA1 (BioGRID) [PMID 24332808, 26344197]; RPA2 (BioGRID) [PMID 24332808]; RPA3 (BioGRID) [PMID 24332808]; RPA4 (BioGRID) [PMID 19468048]; RPGRIP1L (IntAct/BioGRID) [PMID 27173435]; RPLP0 (BioGRID) [PMID 26344197]; RPP14 (IntAct/BioGRID) [PMID 21900206]; RPS24 (BioGRID) [PMID 22939629]; RPS5 (BioGRID) [PMID 26344197]; RRP1B (IntAct) [PMID 20926688]; SART1 (BioGRID) [PMID 22939629]; SBSN (IntAct/BioGRID) [PMID 34591612].
MSH2 interacts with SCIN (BioGRID) [PMID 35831314]; SEC23A (BioGRID) [PMID 22863883]; SEPTIN9 (BioGRID) [PMID 22939629]; SETD3 (BioGRID) [PMID 35831314]; SFPQ (BioGRID) [PMID 35831314]; SIRT6 (BioGRID) [PMID 24169447]; SIRT7 (BioGRID) [PMID 22586326]; SLC25A1 (BioGRID) [PMID 27684187]; SLC2A1 (BioGRID) [PMID 33961781]; SLX4 (IntAct/BioGRID) [PMID 19596235, 22902628, 31495888, 32398829, 37071664]; SMAD1 (IntAct/BioGRID) [PMID 24412244]; SMARCA5 (BioGRID) [PMID 22939629]; SMARCAD1 (IntAct/BioGRID) [PMID 18675275, 21549307, 31843968, 33961781, 34591612, 35784486]; SMC1A (HPRD) [PMID 14657349]; SMC3 (BioGRID) [PMID 31010829]; SMN1 (IntAct/BioGRID) [PMID 21900206]; SMN2 (IntAct/BioGRID) [PMID 21900206]; SNAI1 (BioGRID) [PMID 29331416]; SNCA (BioGRID) [PMID 36634849]; SNRNP200 (BioGRID) [PMID 35831314]; SNW1 (IntAct/BioGRID) [PMID 12840015, 20467437, 35831314]; SNX27 (BioGRID) [PMID 26344197]; SP1 (BIND) [PMID 15780936]; SRSF10 (BioGRID) [PMID 22939629]; SRSF11 (BioGRID) [PMID 22939629].
MSH2 interacts with SRSF5 (BioGRID) [PMID 22939629]; SRSF7 (BioGRID) [PMID 22939629]; SSRP1 (BioGRID) [PMID 35271311]; ST13 (BioGRID) [PMID 22863883]; STAT3 (BioGRID) [PMID 22863883]; STAU1 (BioGRID) [PMID 30948266]; STIP1 (BioGRID) [PMID 33239621]; STK4 (IntAct) [PMID 23386615]; STX17 (IntAct/BioGRID) [PMID 24412244]; SUMO2 (BioGRID) [PMID 19394292, 25533185, 32786267]; SUPT16H (BioGRID) [PMID 22939629]; SUPT5H (BioGRID) [PMID 22863883]; TAF1 (BIND) [PMID 12808131, 15899964, 15988478]; TARDBP (BioGRID) [PMID 35831314]; TCF25 (BioGRID) [PMID 35831314]; TDRD7 (IntAct/BioGRID) [PMID 24412244]; TERF2IP (BioGRID) [PMID 34079125]; TES (BioGRID) [PMID 28378594]; TIPRL (BioGRID) [PMID 26344197]; TK1 (IntAct/BioGRID) [PMID 21900206]; TNFSF13B (IntAct/BioGRID) [PMID 30833792]; TOP2B (BioGRID) [PMID 22939629]; TP53 (BIND/BioGRID/HPRD) [PMID 12101417, 15064730, 15780936, 16009130, 32807901, 35831314]; TPP2 (BioGRID) [PMID 26344197]; TPT1 (BioGRID) [PMID 26344197, 28846114].
MSH2 interacts with TRIM14 (BioGRID) [PMID 29053956]; TRIM25 (BioGRID) [PMID 29117863]; TRIM28 (BioGRID) [PMID 29955894]; TRIM29 (BioGRID) [PMID 26095369]; TRIM33 (BioGRID) [PMID 36261009]; TRIM67 (BioGRID) [PMID 36215168]; TRIP13 (BioGRID) [PMID 26344197]; TRMT6 (BioGRID) [PMID 35831314]; TRRAP (HPRD) [PMID 16260778]; TUBB (BioGRID) [PMID 35831314]; UBA1 (BioGRID) [PMID 35831314]; UBE2M (BioGRID) [PMID 28581483]; UBR5 (BioGRID) [PMID 35831314]; UBXN8 (BioGRID) [PMID 26389662]; UHRF1 (BioGRID) [PMID 28803780, 31964471]; USP10 (BioGRID) [PMID 26975374]; VIRMA (BioGRID) [PMID 29507755]; VPS33A (BioGRID) [PMID 29778605]; WDR76 (BioGRID) [PMID 31353912]; WRAP73 (IntAct) [PMID 17353931]; WTAP (IntAct/BioGRID) [PMID 29507755]; WWOX (BioGRID) [PMID 30619736]; XPA (BioGRID) [PMID 19468048]; XPO1 (BioGRID) [PMID 35831314]; XRCC5 (BioGRID) [PMID 22863883].
MSH2 interacts with XRCC6 (BioGRID) [PMID 21075794, 22863883]; ZBTB38 (BioGRID) [PMID 29490077]; ZDHHC5 (IntAct) [PMID 31402609]; ZNF263 (BioGRID) [PMID 32051553]; ZNF510 (IntAct/BioGRID) [PMID 24412244]; ZNF746 (BioGRID) [PMID 25315684]; ZRANB1 (BioGRID) [PMID 35944360]; ZSCAN18 (BioGRID) [PMID 33961781]; ZUP1 (BioGRID) [PMID 29576527]; ZW10 (BioGRID) [PMID 26344197].
MSH2 is in a complex with ABCF2 (CORUM) [PMID 12840015]; ATM (CORUM) [PMID 10783165]; BLM (CORUM) [PMID 10783165, 15064730]; BRCA1 (CORUM) [PMID 10783165, 16260778]; CDC5L (CORUM) [PMID 12840015]; DDB1 (CORUM) [PMID 12840015]; DDX23 (CORUM) [PMID 12840015]; EEF1A1 (CORUM) [PMID 12840015]; EEF1G (CORUM) [PMID 12840015]; EFTUD2 (CORUM) [PMID 12840015]; ERCC1 (CORUM) [PMID 14706347]; ERCC4 (CORUM) [PMID 14706347]; HNRNPU (CORUM) [PMID 12840015]; HSPA5 (CORUM) [PMID 12840015]; KAT2A (CORUM) [PMID 16260778]; MATR3 (CORUM) [PMID 12840015]; MLH1 (CORUM) [PMID 9469823, 10748159, 10783165, 11441019, 16204460]; MRE11 (CORUM) [PMID 10783165]; MSH3 (IntAct/CORUM) [PMID 8805365, 8942985, 14681455]; MSH6 (IntAct/CORUM) [PMID 7604264, 8942985, 9428522, 10748159, 10783165, 11005803 and 7 more]; NBN (CORUM) [PMID 10783165]; PCNA (CORUM) [PMID 9469823, 11005803, 16204460, 16303135]; PFKL (CORUM) [PMID 12840015]; PMS1 (CORUM) [PMID 10748159]; PMS2 (CORUM) [PMID 9469823, 10748159, 11441019, 16204460].
MSH2 is in a complex with PRKCZ (CORUM) [PMID 15808853]; PRPF8 (CORUM) [PMID 12840015]; RAD50 (CORUM) [PMID 10783165]; RAD51 (CORUM) [PMID 15064730]; RFC1 (CORUM) [PMID 10783165]; RFC2 (CORUM) [PMID 10783165]; RFC4 (CORUM) [PMID 10783165]; SFPQ (CORUM) [PMID 12840015]; SNRNP200 (CORUM) [PMID 12840015]; SNW1 (CORUM) [PMID 12840015]; SUPT3H (CORUM) [PMID 16260778]; TADA3 (CORUM) [PMID 16260778]; TAF10 (CORUM) [PMID 16260778]; TAF5L (CORUM) [PMID 16260778]; TAF9 (CORUM) [PMID 16260778]; TP53 (CORUM) [PMID 15064730]; TRRAP (CORUM) [PMID 16260778]; TUBB (CORUM) [PMID 12840015]; UBR5 (CORUM) [PMID 12840015].